# Ureteric tip, Kidney

Organism: Homo sapiens
Source: singleCellBase
Tissue: Kidney

Markers, PMID 30846463 (1):
- WNT11 (Wnt family member 11)

Markers, PMID 31265809 (3):
- RET (ret proto-oncogene)
- ALDH1A1 (aldehyde dehydrogenase 1 family member A1)
- CRABP1 (cellular retinoic acid binding protein 1)

Papers: Kidney micro-organoids in suspension culture as a scalable source of Human pluripotent stem cell-derived kidney cells | In Vivo Developmental Trajectories of Human Podocyte Inform In Vitro Differentiation of Pluripotent Stem Cell-Derived Podocytes
